# GOBP_FATTY_ACID_HOMEOSTASIS

Organism: Homo sapiens
Source: MSigDB 2026.2.Hs, GO biological process

fatty acid homeostasis

Members (16):
ABCD1 ACACB ADORA1 APOE DGAT1 DGAT2 ENPP7 INS MIR132 MLXIPL NR1H4 POLD1 PRKAA1 PRKAA2 SIRT1 XBP1

Exact source: GO:0055089
